Organism: Mus musculus
Source: Rat Genome Database disease ontology annotations
Evidence codes: IAGP association of genotype and phenotype; ISO sequence orthology

Genes annotated directly (41):
- Runx2 (runt related transcription factor 2): IAGP from MouseDO
- Foxe1 (forkhead box E1): IAGP from MouseDO; ISO from ClinVar
- Inhbb (inhibin beta-B): ISO PMID:7819453
- Ngfr (nerve growth factor receptor (TNFR superfamily, member 16)): treatment, ISO PMID:23312094
- Arpc5 (actin related protein 2/3 complex, subunit 5): ISO PMID:23459330
- Atp5pd (ATP synthase peripheral stalk subunit d): ISO PMID:21575372
- G6pdx (glucose-6-phosphate dehydrogenase X-linked): ISO PMID:23693027
- Gnas (GNAS complex locus): ISO from ClinVar PMID:10980525
- Nsd1 (nuclear receptor-binding SET-domain protein 1): ISO from ClinVar PMID:25741868
- Pax8 (paired box 8): IAGP from MouseDO; ISO PMID:9590296
- Prkar1a (protein kinase, cAMP dependent regulatory, type I, alpha): ISO from ClinVar PMID:21651393
- Bglap (bone gamma carboxyglutamate protein): ISO PMID:7920889
- Hbb-b1 (hemoglobin, beta adult major chain): ISO from ClinVar PMID:11830454
- Ghr (growth hormone receptor): treatment, ISO PMID:21162131
- Tshr (thyroid stimulating hormone receptor): IAGP from MouseDO; ISO from CTD PMID:12629076; ISO PMID:29507327
- Egr1 (early growth response 1): ISO PMID:23079472
- Tubb1 (tubulin, beta 1 class VI): ISO from ClinVar PMID:25741868
- Tpo (thyroid peroxidase): IAGP from MouseDO; ISO from ClinVar PMID:11061528; ISO from CTD PMID:12564727; 1 more
- Prps1 (phosphoribosyl pyrophosphate synthetase 1): ISO from ClinVar PMID:25741868
- Sall1 (spalt like transcription factor 1): ISO from ClinVar PMID:28492532
- Duox2 (dual oxidase 2): IAGP from MouseDO; ISO from ClinVar PMID:12110737; ISO PMID:12110737; 1 more
- Arid1b (AT-rich interaction domain 1B): ISO from ClinVar PMID:25741868
- Slc26a4 (solute carrier family 26, member 4): ISO from ClinVar PMID:25741868
- Tg (thyroglobulin): IAGP from MouseDO; ISO from ClinVar PMID:10404833
- Nefm (neurofilament, medium polypeptide): ISO PMID:18845185
- Dync1h1 (dynein cytoplasmic 1 heavy chain 1): ISO from ClinVar PMID:25741868
- Wdr36 (WD repeat domain 36): ISO from ClinVar PMID:25741868
- Duoxa2 (dual oxidase maturation factor 2): ISO from ClinVar PMID:28492532
- Nefl (neurofilament, light polypeptide): ISO PMID:18845185
- Gh (growth hormone): treatment, ISO PMID:21162131
- Ppargc1a (peroxisome proliferative activated receptor, gamma, coactivator 1 alpha): ISO PMID:20515651
- Nefh (neurofilament, heavy polypeptide): ISO PMID:18845185
- Wdr44 (WD repeat domain 44): ISO from ClinVar PMID:25741868
- Sbds (SBDS ribosome maturation factor): ISO from ClinVar PMID:12496757
- Ddx11 (DEAD/H box helicase 11): ISO from ClinVar PMID:25741868
- Fos (Fos proto-oncogene, AP-1 transcription factor subunit): ISO PMID:29330744
- Igf1 (insulin-like growth factor 1): ISO PMID:1718729
- Igsf1 (immunoglobulin superfamily, member 1): ISO from CTD PMID:23143598
- Trhr (thyrotropin releasing hormone receptor): IAGP from MouseDO; ISO from ClinVar
- Slc26a7 (solute carrier family 26, member 7): IAGP from MouseDO; ISO from ClinVar PMID:25741868
- Slc5a5 (solute carrier family 5 (sodium iodide symporter), member 5): ISO from ClinVar PMID:10487695; ISO PMID:9171822

Genes annotated directly: ISO from ClinVar (6):
- Adnp (activity-dependent neuroprotective protein)
- Glis3 (GLIS family zinc finger 3)
- Lhx3 (LIM homeobox protein 3)
- Otx2 (orthodenticle homeobox 2)
- Syn1 (synapsin I)
- Tbl1x (transducin beta like 1 X-linked)

Further genes annotated to more specific terms (16):
- Cldn9 (claudin 9)
- Diaph1 (diaphanous related formin 1)
- Ezh2 (enhancer of zeste 2 polycomb repressive complex 2 subunit)
- Foxi1 (forkhead box I1)
- Irs4 (insulin receptor substrate 4)
- Iyd (iodotyrosine deiodinase)
- Kat6b (K(lysine) acetyltransferase 6B)
- Kcnj10 (potassium inwardly-rectifying channel, subfamily J, member 10)
- Nkx2-1 (NK2 homeobox 1)
- Nkx2-5 (NK2 homeobox 5)
- Otof (otoferlin)
- Smarca2 (SWI/SNF related BAF chromatin remodeling complex subunit ATPase 2)
- Thra (thyroid hormone receptor alpha)
- Tshb (thyroid stimulating hormone, beta subunit)
- Ttf1 (transcription termination factor, RNA polymerase I)
- Ube3b (ubiquitin protein ligase E3B)

Disease: congenital hypothyroidism
A hypothyroidism that is present at birth.
Identifier: DOID:0050328
Synonyms: congenital myxedema; Cretinism; Endemic Cretinism; Fetal Iodine Deficiency Disorder
Parent terms: is a physical disorder; is a hypothyroidism; is a Dwarfism; is a Endocrine Bone Diseases
Child terms with annotated genes: Ohdo syndrome, SBBYS variant (3); neonatal diabetes mellitus with congenital hypothyroidism (1); familial thyroid dyshormonogenesis (12); Weaver syndrome (2); Congenital Nongoitrous Hypothyroidism (10); Brain-Lung-Thyroid Syndrome (1)
